# resistance to chemicals: decreased (meso-tetrakis(N-methyl-4-pyridyl)porphine(4+))

Organism: Saccharomyces cerevisiae S288C
Source: Saccharomyces Genome Database phenotype annotations

Genes whose perturbation gives this phenotype (1):
- VID22 (Vid22p): null, classical genetics, hypersensitive to TMPyP4, a G-quadruplex (G4) stabilizing ligand PMID:34871443

Parent terms: is a resistance to chemicals: decreased
